Organism: Homo sapiens
Source: Probes & Drugs

Targets (5):
- PKM (pyruvate kinase M1/2): biochemical pActivity 5.15
- NPC1 (NPC intracellular cholesterol transporter 1): biochemical pActivity 6.35
- PHKA2 (phosphorylase kinase regulatory subunit alpha 2): biochemical pActivity 5.22
- RORC (RAR related orphan receptor C): biochemical pActivity 4.9
- RAB9A (RAB9A, member RAS oncogene family): biochemical pActivity 6.35

Compound: PD226979
